Organism: Caenorhabditis elegans
Source: GTRD 18.06
Method: at least one ChIP-seq meta-cluster of the factor in the promoter, -1000 to +100 bp from the transcription start site

Bound genes (34):
- 21ur-12279 (ncRNA)
- atp-1 (ATP synthase subunit alpha, mitochondrial)
- C34C12.2 (Fibronectin type-III domain-containing protein)
- cyc-2.1 (Cytochrome c 2.1)
- F26F4.14 (ncRNA)
- F44E5.4 (Heat shock protein 70)
- F44E5.5 (Heat shock protein 70)
- F54C9.12 (ncRNA)
- F54C9.14 (PID domain-containing protein)
- his-37 (Histone H4)
- hsr-9 (Protein hsr-9)
- iff-2 (Eukaryotic translation initiation factor 5A-2)
- ints-4 (Integrator complex subunit 4/Protein SIEL C-terminal Ig-like domain-containing protein)
- K07D4.2 (GIY-YIG domain-containing protein)
- K11H12.12 (ncRNA)
- K11H12.13 (ncRNA)
- K11H12.8 (Growth hormone-inducible transmembrane protein;Ilv operon leader peptide;uncharacterized protein)
- mcrs-1 (FHA domain-containing protein)
- mog-4 (putative pre-mRNA-splicing factor ATP-dependent RNA helicase mog-4)
- nhl-2 (B box-type domain-containing protein)
- rpl-15 (Large ribosomal subunit protein eL15)
- rpl-18A (Large ribosomal subunit protein eL20)
- rpl-3 (Large ribosomal subunit protein uL3)
- rpl-7A (Large ribosomal subunit protein eL8)
- rps-19 (Small ribosomal subunit protein eS19)
- scpl-3 (CTD small phosphatase-like protein 3;FCP1 homology domain-containing protein)
- serp-1.1 (Stress-associated endoplasmic reticulum protein 2)
- set-21 (SET domain-containing protein)
- T20B12.12 (ncRNA)
- tag-340 (START domain-containing protein)
- Y17G9B.5 (Evolutionarily conserved signaling intermediate in Toll pathway, mitochondrial)
- Y24D9A.10 (ncRNA)
- Y24D9A.9 (ncRNA)
- Y39E4B.6 (IK cytokine;Smad nuclear-interacting protein 1)

Factor: znf-782 (C2H2-type domain-containing protein)
